Organism: Homo sapiens
Source: Enrichr library Rummagene signatures
Set type: gene sets mined from supplementary tables of open-access papers
Resource: https://rummagene.com/

Labelled up (10):
SRF WFS1 SYP UNC13A PPP1R14B STAP2 SV2A TXN TESC SIGIRR

Gene list: PMC6547541-13059 2019 1713 MOESM2 ESM.xlsx-Eig UP-Unnamed 38
Study: PMC6547541
